CTCF_keratinocyte_hg19_2 (part 1 of 3)
Homo sapiens, Harmonizome dataset ENCODE Transcription Factor Binding Site Profiles

Set type: transcription factor binding site profile
Association: gene-transcription factor binding site profile associations by binding of transcription factor near transcription start site of gene in cell line
Measurement: transcription factor DNA-binding by ChIP-seq

Genes (8693):
SLURP1, UCN, ARIH2OS, BTBD10, SMARCC2, MLLT1, CWH43, C15orf61, ATP6V1G2, PPP1R42, PSCA, GLTPD2, FOXM1, KYAT1, ISY1-RAB43, PTPN6, RPS6KA6, FAM86FP, CUL5, NIPAL1, RPL15, NSUN4, GSTM1, AQP12A, HCRT,
INHBB, NOAZFP, PVRIG, MIR4792, MNMIP1, ELF3, DTL, TMEM200C, ZSCAN10, BTD, ACTRT3, ABCB8, ACO2, ZHX1, PPRC1, BMP1, ITGA2, NXN, RHOG, MIR557, GPBAR1, KCNK9, MTMR9, ANO9, MMP10,
GDF15, TPRA1, COQ5, SH3PXD2A, PPBPP2, PAICS, H4C4, TMPRSS12, SETD3, GMPS, ABCE1, ZNF462, POLR2J2, LRRC8B, PPP1R26, SLFN12, UGT8, DCLRE1B, ACOX1, BOLA3-DT, SAMTOR, NCF4, NDUFS3, DPP6, ACBD4,
ALG3, TRH, CLPB, H3C3, WDFY3-AS2, GGCX, CALM1, RBM3, MIR4540, TRIM47, UBE2Q2, LOC100190940, TEF, TFG, WDR13, CCDC43, SFRP4, CIAO2A, WDR75, CNOT11, GPR108, KDM7A, LINC02908, LINC02872, MIR210,
NACC2, NPM2, SLC22A23, ATG5, DNASE1L2, MARS2, PPM1F, NEGR1, FAHD2B, GPR137B, ABHD17C, LOC729609, AP2M1, SREK1IP1, ABHD13, FGF1, TMEM208, UBE2G2, COG1, RUVBL2, DNAJC17, MRGPRX4, GPR68, PDS5B, LINC03042,
CNMD, NSRP1, SCNN1A, SLC1A4, NCAM2, LYL1, AFF1, PCM1, ITM2B, NOMO3, CDK3, H4C14, RUNX1T1, MRPS27, MYCBP2, PCDHGA9, TOPORS, CSTF3, TREX1, MUC1, FRMD5, SLX1A-SULT1A3, TRAF6, ANKRD46, IGSF22,
C3orf80, CADPS, ALKBH3, HGH1, FANCL, KATNBL1, DYNC1LI2, VGLL2, CALML4, PPP1R3C, MAN1C1, FLJ13224, PRLR, BRIX1, SLC6A4, CT62, CCDC74B, APOE, MYO18A, LEO1, DSCAM, DNAJA4, DMAP1, NTRK2, SMAD7,
EMX2OS, CARM1, CEP192, DLX6, DIRAS3, RNF144A, RBBP5, HMGN2, SLC29A3, STK39, XPNPEP1, TBC1D9B, TMEM106A, FAM89B, BTN2A3P, ELFN2, TPTE2P6, FPGS, COL4A2, SLC39A1, MIF4GD, TMEM204, SNX30, USP27X, NXNL2,
GGTA1P, PROX1, FCN3, ATP6V0D1, SIRPA, CNKSR1, TAS2R38, ANKRD13D, CCDC42, PTK6, TWSG1, CREB3L4, HAPLN1, MIR3153, LINC02913, NEFL, DDX51, SNORD116-9, DENND2C, LMAN2L, LOC100506688, ADRB2, FKBP1A-SDCBP2, LOC401463, LOC286189,
ALDH4A1, PRKAA1, LOC648987, GRIA4, ULBP3, BORCS5, CDH15, TM7SF2, LOC100652770, MICAL3, RBP1, LGALSL, PILRA, NOC3L, MINPP1, PRADC1, RARS1, EIF4B, HOXA7, NPC1, H19, IBTK, FST, SECISBP2, VDR,
PRSS23, C1orf198, TCAF1, ZSCAN12, LAMP1, HS3ST3B1, ELP6, GCH1, MRPL12, ARFIP1, SLC46A1, PTK2, NSG2, MAN2B2, MIR564, AVEN, PPP1R14D, DDX46, SOST, RBM15B, DCAF5, NR1H3, PLA2G4D, DGLUCY, CXCL2,
MS4A15, PPFIA3, IFNW1, CTBP1, PIM3, SBK2, PSEN2, F2R, LRRN1, PPP1R36, QRFP, TMEM63B, DUOX1, LRATD2, RASGEF1A, RFX3, DZIP3, PDGFA, LINC00319, WDR90, VASH2, NUP37, TPST2, HSF5, CKLF,
SLC22A11, OPN5, VPS13C, NFKBIB, ZYG11A, PPP6R2, PKNOX2, NOMO1, ZFX, SNORA13, SDK2, FOXD1, ANKRD20A2P, ATXN2L, PURA, CDR2L, TBC1D8, PFDN4, RLN1, ARFGAP2, GCFC2, CHPT1, CUTA, LAMTOR5, CLN8,
CFAP77, LOC256880, L2HGDH, MMP7, CHST7, EIPR1, RPL32, ZBTB33, KCNH4, TRPC7, FAM131A, MIR4434, LOC728084, CCDC171, TSSK3, RAB8B, PAX1, ESYT1, GRHPR, IFNL2, RSAD1, LOC439994, RNLS, LOC100505666, ALOXE3,
IL6R, TST, GAA, GJA1, CSK, TSSK6, PTCD2, LOC100499194, SLC19A2, TMEM243, LOXL1, SNORA16A, LGALS3BP, QSOX2, HTR7P1, NSG1, CHEK2, MMP11, MIR365A, CREB1, TMEM115, TMEM131L, MIR759, CERCAM, NDUFB10,
ARL2, SORCS2, OSGIN1, KDF1, CDC14A, MIR3622A, TUT1, GALR2, GRIN2A, LIN7B, CASP10, PHLDA3, TRAPPC5, ZXDB, MEGF11, BASP1, CEBPG, ARHGAP5-AS1, PLPP1, CBLL1, RPL36A-HNRNPH2, KCTD11, FOXA1, RMI1, GID4,
SNAR-C4, COQ6, GPC6, MYO7A, LOC100268168, RALGDS, CROCCP3, LSR, SHISA7, GBX1, FAM226A, COQ2, INCENP, MND1, RBPJ, THEM6, CCDC63, ADAT1, CCDC163, AQP3, ZNF502, DDX3X, STIM2, FNTB, ELOVL2,
CD300C, PLEKHG3, LRRC20, C9orf85, CMC2, CA5B, USP3, EPHA4, ZNF611, RBM4, UBFD1, GFOD1, MAP2, KCNA2, GPATCH4, CTPS1, NRIP1, EIF3J, GCNT3, HSDL2, MBOAT7, LRRC71, ZNF221, CAVIN3, MGAT4B,
PTPRF, ACADSB, AZI2, CD2AP, FTCDNL1, CATSPER2P1, MIR589, RTKN, MT1H, SCD5, ZBED6, ATP11A, NSMCE2, RAB2B, MIR4500HG, CCL27, RAVER1, NPTX1, UQCRB, KCNG4, USPL1, DENND5A, ZNF883, RRAGB, IFT74,
BEND6, PHETA2, MAP3K5, ZNF280C, TSEN34, AHSA1, CERK, ADAMTS2, AASS, NIT2, NPAS2, TMEM41A, NPY4R, NOL3, FAM110A, TMEM219, RFPL3, FASN, MIR1287, TSC22D3, EIF2B4, ZNF821, MIR3190, SPAG16, BRF2,
MACROH2A2, USP53, POLR1B, TIPE2, ABHD8, STOX1, AGRN, MICOS13, SLC2A8, LCN8, ANXA5, RRAGA, GJB5, HRH2, FOS, NEU1, LPA, TMEM105, MIS18BP1, CCNT2, SLC4A8, MYH9, BMPR1B, ZNF706, SLC35G2,
GPX4, KANK2, LXN, PRECSIT, LYST, MNT, HELQ, FAM216A, NEK7, APCDD1, PCDHA11, SH2D5, STPG1, SNORA17A, SPR, HTR1E, PNKD, PRSS27, PPP3CA, CCDC92, COXFA4L2, KL, EPHB2, KIFAP3, SLC38A4,
CSTF2, RCC2, ZDHHC14, CASKIN1, EFNA5, PRRT4, ABT1, LEPR, TSPAN15, RPL10, C1R, EMC2, FOXB1, NCKIPSD, GNL3, GGTLC2, MTREX, TOP1P1, PIAS4, FBN3, NFU1, TUFM, SPATA20, ZC2HC1A, FOXK1,
ZNF319, SH3BP5L, LYPD1, RFX7, CETN4P, P3H2, SBNO2, FGFBP2, COX7B, CFAP58, DYSF, TEX19, OTUD3, DDX41, SNAR-E, STK25, PLA2G6, AFAP1L1, TMEM132A, VOPP1, LOC286059, CDC42BPG, ABHD12, SIX5, RBPJL,
ATP1B1, KISS1, ANKRD63, NF2, RPP25, CHRNE, ATPAF2, LZTS2, BLCAP, C1orf115, GPR149, FANCC, BAZ2A, TRMT2A, RHNO1, NRP2, TCAM1P, LUC7L2, MIR4801, HROB, MRPS17, CDKL1, NRXN2, CDX2, PTPRG,
SOCS4, MIR3199-1, LOC730102, KRT73, RPS14, ADCY4, XXYLT1, VSTM2B, PRMT2, KCNJ2, TPI1, TCN1, PRIMPOL, VMA22, PABPC1, CYP26A1, BMP2, CD99P1, OS9, TYSND1, GRWD1, RORC, PTMS, PYY, GLIPR1L1,
YTHDF3, SHISA2, CASP12, NPNT, NSMF, MRPL11, HAR1A, COX6B2, RHOC, CTR9, HMG20A, IL4R, SEC24B, PSG3, C12orf42, USH1G, USP25, RAB3A, ANK3, CDCA4, KMT2E, LOC391322, ZNF518B, BBS12, SLC6A17,
ARL6IP6, FOXF1, PIGM, RETREG3, CSH2, SLC25A42, SLC16A14, ARHGEF17, DHX8, CRELD1, SH2B3, GADD45A, SPAG1, ODAD1, MIR1281, SCN3A, IKBIP, ZDHHC21, UGT1A10, PODXL2, HMOX1, ZNF620, C18orf32, RNF220, EIF3F,
MB, CUL7, NUDT5, RABIF, BLTP2, SLC7A2, MTFR2, MRPL46, CCN1, ESD, PRKCZ, RIPK4, ATP9A, BCR, GALK1, LINC00115, PSMB10, MTFR1, ABHD5, PSD3, KLHDC8B, MT1E, SRSF8, LCE3A, CD2BP2,
RIT1, APAF1, CD160, APOB, MIR4712, ARHGAP22, THAP11, USP20, SLC38A5, PIWIL3, SRPX, SSTR1, SSH2, IRF2BP1, NHLRC3, RBM4B, GPC1, SNORA7A, ZNF593, BOLA2B, RASAL1, MIR4472-2, JAM2, SIRT1, CTIF,
KBTBD13, TSC2, ZMYM2, SH3GL3, DISP3, CYP2U1, KPRP, UHRF2, NANS, PCDHB8, DAZAP1, NES, TMEM192, MICALL1, FOSB, SPOCD1, SIKE1, UBE2A, OR2AE1, ZMPSTE24, AHSG, RICTOR, ISM1, NFATC3, SP1,
SLC4A1, GUCY1A2, NPAS4, KCNK6, LOC644838, BCL11A, PLK2, CYB5B, PXDN, NR4A1, TRAPPC6A, SSH3, PTGFRN, AXDND1, SACK1D, DOCK10, TNFAIP1, ATF5, ATOH1, WBP2, CLDN1, CCDC90B, C17orf107, LMBR1L, MED4,
PLAGL1, MARCKSL1, MSLN, FHOD1, ID4, DLL3, NR0B1, SCAMP1, DNM3, MTTP, AKIRIN2, RIMS4, RNF150, UFL1, LRRC38, LRIF1, GTF2H2, CRIP3, PLA2G4A, SSX2IP, PLAUR, IL27, BCL2, FTSJ1, SYK,
STRA8, RHBDD1, SLC37A4, PPP2R2A, AJUBA, TTLL11, GULP1, ANKK1, FASTKD5, CYB5A, CLIP1, ZNF767P, TGIF2-RAB5IF, ACADL, NALF2, C2CD5, ZNF585B, SH3RF2, TPGS2, FREM2, MEIOC, KLHDC9, ATP10D, GPRC5A, FOXE1,
CTDP1, HCRTR1, PCDHGB7, MMGT1, GPR176, HOOK2, RNH1, TBX1, SLC22A4, NOP53, NCOA3, FAM161A, SNHG12, CEP170B, PPIF, MIR3615, NUDT14, BRWD3, MADD, SGSM2, MIR3614, UBTF, SYNJ2, FKBP10, WNT10A,
FGF18, LIG1, RNPEPL1, RMC1, BCL2L13, CCDC124, SENP3, DYNC2I1, CYC1, DGCR6, GRHL3, TCEANC2, TMEM129, CEBPD, RUFY2, FAF2, FAM218A, MIR449A, NUMB, GOLIM4, FBXL13, SNORA14A, ADCY8, UGT2B17, PCBP2,
EXOSC6, RPRM, UMODL1, SH3RF1, CEMIP2, AGAP1, ZBTB7A, ATP6V1D, COL16A1, ZNF112, AVPR1B, FTX, ODF2, CEP152, FGFBP1, DHX29, TXNL4A, FOXD2, RAB25, DARS2, ARID4B, B2M, ASB6, ANXA4, CSGALNACT2,
VWA2, ZNF429, CCDC9B, WDFY2, ZDHHC2, ALOX12P2, LOC389247, MAFF, SPTBN5, ZNF205, LOC100631378, GAD1, TMEM175, GPR160, LOC728752, NAGK, NPTX2, P3H3, ZNF236, RNU5E-1, IMP4, TSPAN14, SAMD13, FRS3, CACYBP,
PLEKHA8, GXYLT2, LHB, FAT4, C1RL-AS1, SYN3, LOC730668, BLTP3A, OSTF1, CFAP206, SNORD32A, CCDC102B, CBLN1, DRD1, CMTR1, EXOG, DDTL, RBM10, FBXO33, ABRACL, MS4A8, FAM227B, SRD5A3, EXPH5, FBXO43,
ECI1, LPIN1, GIPC3, PIGN, KRTAP7-1, PRTFDC1, SNRNP40, ADGRA3, VHL, GHSR, N4BP2L2, SSTR5, ADAM22, TCEAL1, CA12, EXOC6B, SNORA64, SLC30A1, CLGN, TOP2A, CDKN2C, LOC100270804, SLC39A6, TECTA, GATM,
CREG1, AAMP, ZNF468, AIRIM, PTPN9, GSK3B, GLB1L3, EARS2, OARD1, PRDM10, ULBP1, PPP1R14C, RASSF3, ALX1, PHF7, ADGRG6, BMPER, MASTL, ZNF503, ZFYVE16, TMEM168, COMMD2, RPGR, UQCRC1, KMT2D,
ERH, FLRT3, MINAR1, KIF20A, HES1, PSMC5, MIR17HG, NID2, TAF5, MIR3189, DLX5, ANG, SLC2A4, DKK1, ODR4, PRICKLE3, TBC1D14, COL11A1, PDCD6IP, GIPC2, GLRX2, RFK, GMIP, TBL2, GREB1L,
ANKRD9, LRRC8C, NRN1L, TRIM29, PNRC1, SLC44A3, MEF2D, SLC26A6, TYMSOS, C19orf44, SLC6A9, SRSF1, ZNHIT6, POLR3B, BAD, ZNF23, PIAS2, LTK, NAA50, MARK2P9, CES3, NME2, DIO3, MIR148B, STAMBPL1,
IRX1, PPIB, TPM4, FXR2, ZNHIT1, IL1RAPL2, LGI3, STMP1, SURF1, CNST, TNK2, HSP90AA1, DNMT3B, PCDHGB1, MREG, MIR4674, CIP2A, MGC72080, FGFR1, CLN3, TEX264, ZNF664, PXMP2, PLD5, ZGRF1,
LSM4, ADSS1, KPNA6, PTPRM, H2BC14, GPBP1, TPM1, PASK, MZT2A, EIF1, CSMD3, SAV1, ACOT12, PIP5KL1, LOC100505622, STAC, PNMT, TOX4, AMFR, PRKAB1, TULP3, DPP3, RNU5D-1, PON3, C19orf25,
FOLR3, TOMM40L, HTRA2, PLOD2, GP1BB, ISCU, MIR141, ARSB, CASC3, DACH2, PAK1, NKX3-1, TTLL12, PGAM5, LATS2, SF3A2, CDON, ZNF518A, TCTN3, BORCS6, TMEM184A, COL21A1, SMYD3, MYG1, SLC35B2,
CAMKK1, CD63, CDH11, ADAMTSL5, DMRT2, CDKN1C, H3C7, LOC440028, LRRC15, SLC9A1, CALR3, VPS13A, CFAP92, GSDMB, IDE, FA2H, RPL29, OTULINL, MMP17, C2orf66, COL8A2, MEX3C, CARD11, KLHL12, SPEG,
CHD1L, FOXA2, TPH2, BBS5, ADAMTSL2, DYNLT2B, UBXN6, CST5, LRRC46, VPS36, WIF1, C19orf12, HMGA1, TUBBP5, E2F4, PHF1, LOC283335, GNPDA1, UBAC1, HCG4, TIAM1, CCR10, CAV1, UVSSA, MIR425,
AGBL2, KCTD20, TBCB, MOCOS, MRPL19, OSGEPL1, NXPH3, TUBA4A, FKBP11, QPCT, TEN1, EOMES, MLNR, DIP2B, MKNK2, TOR1AIP1, REL, LRTOMT, ARL3, BOLA3, MIOX, EYA4, OR9G1, IFNB1, NCOA6,
ZKSCAN7, DUSP13B, MGC12916, SGF29, CLDN7, FAR1, SPARC, HIF1A, NF1, BCAT1, CDK14, TMEM11, WDFY1, MTHFD1L, NT5E, CRLF3, GSG1L, C22orf23, ZC3H10, FAM241B, FBXO16, LAMA4, SF3B2, PRR14, CHRM1,
RAET1E, KRT85, CXCR2, RGS5, PPP1R3D, H1-10, LINC01011, STRA13, CPLX2, ACP2, ECE2, PHACTR4, TSC22D4, VTA1, CASP8, JMJD6, NME4, AANAT, GOT2, RNU6ATAC, ACAD10, SLC25A20, DSC3, ACADM, MST1,
REX1BD, MAPK9, TMEM256, HIF1AN, LCOR, PTGR3, ABHD4, PLCB3, SLC25A36, RAD1, STAC2, DBP, LRRC37A3, LRRC4, MBD3, GLUD2, NANOS1, ST6GAL1, SRBD1, LOC100128993, ACVR1C, CYP26B1, PPP4R2, SLC10A3, AFG3L2,
DLG4, PYGB, PFDN2, PPM1N, ZNF211, TBX6, THAP2, MIR200C, PHLDB3, KCNH1, CNP, ESPN, ETV6, COL27A1, INSYN2B, PRMT2IP, SFPQ, NANOS2, OSBPL3, RTN2, FIGNL1, RPL26L1, NFIL3, NIBAN1, ARFRP1,
SCN9A, GNA15, IGFBP5, ZFAND5, HOXA13, TMEM185A, TTC7B, DUSP18, HES5, MRPL55, CCDC93, PKP2, B3GNT8, TMEM191C, TNFRSF10D, NUDT15, LINC00696, IFT20, PTPRT, CYP2A6, WDR88, FAHD1, LOC100506746, SLC7A6, MT2A,
GLIPR2, SNHG11, PGAM1, FBL, GASK1B, ABCC4, ARRDC1, MIR4724, PNISR, LOC257396, HM13, PEG10, CDRT7, JMJD4, RALB, MIR3196, SNORA52, BLM, TOLLIP, NFRKB, SUCO, MTNAP1, INO80D, CHD9, CDK11B,
POLR3H, DMAC2L, RAB9A, EPS15, MIR622, STK10, ANKRD36BP2, AK3, CLUL1, CDC14B, SURF2, TTC16, TUBG1, SRR, AKAP7, ACD, NOTCH2, ALOX15P1, ALG10B, STX10, RABGEF1, TAF12, C3orf36, TIMM8B, ASTL,
DUSP4, POLR2J4, MSI1, TPGS1, CNNM2, FARS2, MIR378D2, ERI2, XKR8, BUD13, AP3M2, DHX34, ZNF799, SEPTIN9, SAXO2, RALGPS2, ISCA2, SUPT3H, FFAR3, FRA10AC1, GTF2H3, CLEC12B, MYOG, SGO2, C2CD3,
ADRB3, COXFA4L3, PSG6, PIGG, GARIN6, CLSTN1, RELL2, LZIC, TUBB2A, FRAS1, MTCH2, CDC25B, PDE7A, DBNDD2, TTC7A, FOXJ3, WDR3, SACK1B, CD44, FBXO40, AHDC1, PLXNA2, EMB, DUSP1, RGCC,
STK17A, RFESD, SLIRP, YPEL2, SLC60A2, WDR82, ZNF532, RAB3IP, BCAP31, B4GALT7, ARK2C, MGAT4A, IDH3G, NR4A3, PSG2, CAND1, ALOX15B, HEBP1, AVPR1A, CELF1, LOC339874, DLEU1, CFAP299, MIR1180, ZFP64,
POLH, CHLSN, NDUFA6, GPR157, RNF123, SH2D6, EMP2, COL18A1, GALE, NCR3LG1, ZNF584, BANK1, EP400, PHF5A, ZDHHC18, L3HYPDH, MRPS33, CIROZ, ZBTB42, DPH1, LOC100128239, STRIP2, PRDX4, WDR70, HDHD5-AS1,
NOB1, SERTAD3, PRDM8, PSMF1, STAM2, RGS2, TYW2, CIMAP3, SLC34A1, H2AC18, AQP7, SNX31, IPO13, SH3PXD2B, MIRLET7B, DRG2, RPN2, FUCA1, ADAM12, TARS3, VSTM2L, EPOR, VKORC1, BLOC1S5-TXNDC5, ABCB9,
MST1P2, SHBG, IFFO1, CD80, MKX, PITRM1, ANXA2, GRIN3A, AFDN-DT, FTO, LINC01465, TADA1, SPRYD4, DUS1L, MIR4764, SLC35E4, MIR4436A, FAM24B-CUZD1, DIRAS2, IGBP1, MAP3K21, MAP3K10, KCNJ5-AS1, ERBB3, ZAR1L,
LOC440117, TOPBP1, LOC344967, ANKRD52, AP4B1, COL5A3, CCDC3, DCAF6, IRX2-DT, ANXA2P2, PCDHGB5, PTRH1, TAF11, ORC1, VTRNA1-2, TMEM74, MBD4, BZW2, UPK3B, KLHL26, ACTL9, MRPL1, CFAP410, PRR12, TRIM14,
SIRAL2, FUZ, MXRA5, TCHH, RPS29, DNPH1, ANKRD27, POU2F1, WDR19, GPSM2, PADI1, MID2, GOLM1, OC90, NMNAT2, THOC2, EPHA10, RBM26-AS1, ZNF746, PPOX, MIR3155A, CTF1, ACOT7, XYLB, KLKP1,
SOD3, IP6K3, GDF5, SHOC2, AURKAIP1, IRGM, TEAD3, THYN1, ADCY1, HSD17B14, ESS2, UBOX5, DEGS1, SPAG9, HARBI1, ABCA2, DCTD, NAE1, DLX1, BIK, WDR62, MIMS1, HRK, PLXNA4, ACAD11,
ZC3H14, CLYBL, KCNAB2, IGF2-AS, ZNF383, ALX4, CPE, PPARD, MARVELD1, PRH1-PRR4, PARPBP, LOC100132111, LOC646762, ST3GAL5, MIR4253, CENATAC, NEFM, HSPBAP1, NEFH, ANKRD28, OR1E1, BMF, CREM, XPO5, FSTL4,
CES2, ARL4D, SLC25A34, TRAIP, NPHP4, FAM133B, DNAI1, PRKAR2B, RPL28, PXDC1, SURF4, TMEM42, FAM117B, MAPK7, NUP62, MIR4439, MTHFD2, SLIRP-OT1, HAPLN4, ATP1B3, UBL7, DNAJC16, AQP11, ELAC2, ZNF800,
NT5C, ZNF684, ANXA7, GATC, ITGA9, ASF1A, GEM, ACCS, F10, ZNF773, INPP1, ADD2, MAGED1, CIB2, CCDC71L, RAB32, NEBL, MIR1908, THAP8, ROR1, IL1RAP, MIR4785, TMED9, UBE3D, KLF13,
IMP3, HCFC1R1, SNORD24, TCEA2, ZNF22, MORF4L2, EFEMP1, CIMIP5, ETHE1, OXGR1, PUS7L, TMEM86A, FAM43B, TMEM229B, UBE2W, FAM107A, ANKRD18B, JADE1, SFT2D3, SPG7, HOXA5, FNDC3A, CCZ1, MVB12B, ZW10,
MIR155HG, MIR4322, TRIOBP, LMBR1, SNTA1, SATB2, EGR1, PLEKHA6, NSFL1C, WNT7B, INSR, CELF5, TRIB2, TNRC6B, SPIN1, MIR615, EXD1, C10orf90, KCND2, FAM204A, MFGE8, POC1A, ANOS1, TRANK1, SLC60A1,
SNORD36C, TONSL, OAF, CAMLG, LRRC3C, HR, SAR1B, ZNF702P, H4C3, ELP2, EEIG2, VPS37A, PHYHIP, TAF7, PDRG1, WDR25, PEMT, GIGYF2, LIMK2, KRTAP10-7, TRIAP1, ATE1, MSX2, MTIF2, FAM50B,
PMEPA1, PRPF18, BICDL2, NAA20, SAMD3, TMEM45A, MIR26A1, UBR5, EFHD1, CDK5RAP3, PTS, SCAI, SLC25A38, MEAF6, HOXC5, FIBIN, RNF7, GON7, CACNA1S, RNASEH2C, SNAP47, GTPBP10, MRPL42, NRBF2, NEK1,
VAV3, TMEM92, COPRS, MRPL35, MPC1, TAX1BP3, LHFPL6, SLC2A7, HPS3, BHMT, PCDHGB4, RBM45, TUBGCP2, VAPB, ICA1L, SLC25A5-AS1, TNNI2, NUDT8, KCNIP2, CCDC107, MAST4, C1QL4, SLC26A2, GINS4, FAM217B,
AARS2, VPS37D, MRPS18C, DESI2, ATP8B3, PSMG2, MFNG, PKP4, MIR423, PAIP2, ITLN1, UPF3A, NRP1, FSTL3, TSR1, STAT1, CTDSPL2, CYP51A1, PTPRD, MORC2, ANKS1A, TUBE1, CPED1, FBXL9P, SPATA6,
PRKAG1, ELMO1, FAM53B, IFI27L2, SEC16A, MIR4281, PAIP2B, PYGO2, ZNF540, USP13, GATB, BRD3, TMEM165, PARD3, TMEM116, TK2, RPS6KA5, SIAH2, HS1BP3, KIF27, TDG, STRADB, CARS2, FBXO11, PSMB2,
PPP6C, BNIP3, ALKBH6, ZNF664-RFLNA, ARHGAP24, NMB, LPCAT3, PCDHB3, RRN3P1, SERP1, GPX8, DYNLL1, MT1IP, TIPRL, PALD1, YTHDF2, LRIG1, GALNT14, GALNT4, NUP153, BCL7C, MECR, CST9, LOC648691, YTHDC2,
GUCA2A, CRLS1, MEMO1, TATDN1, SVIL, TWIST1, KCNQ3, ITPRID2, ZMYM6, MIR17, AAGAB, MECOM, PLPBP, RAD21L1, ENO1, LINC00111, ANKRD53, RANBP1, ZNF142, PREB, CCDC144A, H3P6, MGC16275, PRKAB2, DLEC1,
TMEM50B, PRICKLE4, NDUFB6, MORF4L1, HPGD, NUDCD2, ATP2A3, CASD1, EIF4E3, TNFAIP8L2-SCNM1, KCNG3, KPNA3, ETNK2, LOC100287042, FEM1B, RTN4R, KAT6B, CA14, LETMD1, EFCAB13, NME1, CISH, BRCA1, FBXO27, LRRFIP2,
AMPD3, ATAD2B, ZDHHC8, ELAVL3, VBP1, MOV10, SUSD4, ARMC12, POFUT3, CHD7, DENND6B, RNF216P1, FLI1, EVC, DRC8, FOXC2, CMPK2, DCAF15, MORN3, EIF1AX, NFATC1, HCN2, EML6, PRAME, ATP5MK,
LOC646938, DIS3L, FABP5, SLITRK5, MIR4761, AVPI1, TMEM18, HOXA1, PRPSAP1, CACNA1E, MIR3158-2, VAV2, TTC3, HLA-L, TMEM248, LIMCH1, MCOLN2, ALKBH1, TMEM268, CIAO2B, CDRT15P3, BCS1L, NFKB2, ASCL2, MAFG-AS1,
KDM3B, TMEM121, CPLANE2, ACTR3B, SSBP3, MIR3130-1, HOMEZ, UTP3, ZNF764, KCNH3, MICAL2, TNS2, CHUK, TIPARP, MKS1, SNX10, PRLHR, ELAPOR1, SLCO2A1, SPDYA, ARSG, EPB41L5, TPMT, CCNDBP1, PITPNA,
ARID4A, SLC35A5, PRR23C, EPCIP-AS1, IQGAP2, GUCY1B1, NPY1R, PCDH8, ACTL10, SUFU, WIPI2, OVCA2, FRG1BP, TRIM3, THAP12, KAT2A, CXCL1, RCCD1, COX15, TMEM59, RPS6KA2, HTR5A, FAM162A, HSPD1, GPR62,
MAP2K1, PBRM1, SLC6A15, ROPN1B, MIR203B, U2AF1L4, TAFA3, TMEM106B, ENDOD1, MIR499B, GJB6, UQCRQ, CNOT8, TCFL5, RELCH, HPX, CDCA7L, LOC613038, CPNE3, NPAT, ZBED1, EXOSC8, TRIM37, FAM194C, NECAB3,
LHPP, SMOC1, RNF152, PRND, FCSK, DGKD, SPATA2L, CTNNB1, YAE1, ADK, ZNF470, PHF19, RNU12, SCAND3, ZEB1, IFIT5, ZNF525, PAXIP1, COL7A1, GPRC5B, HACD1, CATSPERT, BAX, TENT4A, LMNA,
LRP4, ZBBX, FXYD3, VEGFB, CALHM5, FAM241A, RASSF6, MFSD12, MAFB, C1orf50, RAC2, MOSPD3, VWA5B2, ZNF559, MIR124-3, GSTZ1, PNPLA4, DACT1, FDPSP2, CSNK2A2, TRPC3, ZCCHC4, MIR145, HINT3, HFM1,
SYPL1, GGH, BIRC3, NCEH1, PRIM2, LRRC34, FJX1, SUOX, LOC100130451, MGST3, STX1A, LEPROT, ARC, HDGFL3, TLE5, ERMARD, TMBIM1, INHA, CHN2, NBEAL2, NPPB, ARIH2, LPXN, TXNRD1, BRAT1,
PPIL4, LMNB1, MIR1252, CDKN2A, SHISA6, ZNF90, HAPLN2, CCDC7, EIF2D, CYP20A1, CCDC159, JARID2, CACNG7, MAP1LC3C, POLR2C, SLAMF8, ZNF704, MIR449C, NOPCHAP1, RRBP1, LRRC8A, TMOD1, TXNRD3, ZNF69, ADGRA2,
MTAP, LOC100288181, TFAP2C, IGF2, NMNAT1, TRMT10A, CIMIP2C, MAN2C1, CCDC38, SLC25A4, DNAJC7, BRMS1L, ZFP30, ANKRD13B, FGF14, CAMK4, LAMB1, KBTBD2, PHLDB1, B4GALT2, PARP3, ZNF497, PSMD5, CDYL2, MET,
C1orf35, LENEP, P2RY1, MTX1, SMAGP, CA1, CBS, PC, ARRB2, CDKN2B-AS1, MIR4323, DEK, H4C16, ASL, DDAH2, MIR601, MIR4319, MAP6, LTBR, SLC5A5, KLC3, FBXL15, TNFRSF10C, SLC30A9, TUBA4B,
GTPBP8, RPAP3, SPATA32, SMTNL2, LHFPL7, TRPV3, ZNF442, STEAP4, LINC00240, CABP1, UBE2O, WLS, JUN, SLC38A10, LRP11, PCIF1, TCF24, GPR142, MOCS2, FBXO42, ING1, SNAPC5, NFIC, ITPK1, LIAS,
ATP12A, NECTIN2, GLS, SOS2, KCNJ18, CAMSAP3, SRGAP3, MBOAT1, FBXL5, KIAA1671, DTX2, CIZ1, SEC62, ANKAR, PIGF, HIPK3, C14orf132, TUBGCP4, DHFR, ZNF148, CLIC4, WIPF2, VPS35, TMPRSS13, PRICKLE1,
CCZ1B, MYLIP, RPL22L1, ATM, BARX2, RNF39, HECTD1, MGARP, FAM76A, CFAP126, MKKS, MIR3911, ARID1B, DIAPH1, C14orf119, TMSB15A, CRYM, YDJC, HIBCH, ZBED11, SLC38A8, DNAJC6, B4GALT6, MRPL54, DOCK9,
HIRA, SH3GL1, SKP1, ZNF697, SAP25, ANKRD18DP, INPP5D, RNF138P1, ARMC5, AHNAK, KLLN, VRK3, RPL26, ACOT11, MED23, SPRYD7, MRPL38, WDR26, CCL8, ST3GAL4, MAN1A1, C21orf58, FKBP4, HDHD5, CTHRC1,
CHST2, SNORA61, SNHG7, THAP3, CDC7, ATP6V0E2, DEFB1, MAP2K7, OR51E2, MC5R, MCIDAS, COBLL1, NETO2, MIR1322, AFTPH, SUV39H2, KIF9, KLHDC2, FBXO17, CTSC, MED10, MIR330, PGPEP1, JOSD1, ZIK1,
MGLL, RNF43, FARP1, ENTREP1, FAM171A1, GOSR1, FANCM, SRSF7, IL7, CTNNAL1, PSMB7, EEF2, PCDHGB2, RIMS3, SNRPD2, ADAMTS14, NYAP1, NOMO2, STC2, TMEM167B, TMCO6, JKAMP, LRWD1, PIGO, CFAP418,
RNF139, H2AC21, ATP13A1, SNCA, UBXN1, BAMBI, CORO2A, IKBKB, CAGE1, CNTROB, LHX4, CCDC85A, FAM106A, LOC100132891, SNORD54, FYTTD1, TLR9, MIER1, WASHC5, CKAP2L, SPINK2, STARD10, DMRTA1, MPV17L2, ADAM17,
MATN2, PHLPP1, COQ10B, CITED4, TBX2, SNAR-I, AKR1C2, B3GALNT1, PELI3, ANKRD65, NKX2-1, TRPC4, CDKN2A-AS1, FAM238C, IL12B, HACL1, STXBP4, CD9, ENAH, JMJD7, EEF1AKMT1, SELENOI, AMZ1, ANO3, TMEM259,
MIR4531, IL15RA, MIR193A, LRRN4, PKN1, API5, SAA3P, METAP1, PRSS36, SDF4, RSPH6A, ZNF449, SNORD1A, PNPLA6, HMMR, SLC30A5, PATZ1, UNC13B, CCDC39, PTRHD1, PRPF38A, GDPD3, IFNAR2, P3H1, N4BP2,
B4GALT4, NPY, CA2, ASAH1, OR2A14, VTRNA2-1, PSMC4, NMNAT3, INSYN2A, PCOTH, CAMK2G, NMRK1, ZMYND10, SNAR-D, TMEM63A, SLC16A13, MX2, ST3GAL3, PGM2L1, PLEKHA5, PTGER1, SYAP1, BCAR3, NUDT17, ERMP1,
TPT1, DNAH10, PHLDA1, XAF1, TMEM82, USB1, CTBP2, LYSMD3, SLC75A1, KLF14, ITGA1, MIR3654, SERTAD1, KCNIP4, B3GNT5, PGBD2, NDUFV1, FADS2, FAM111A, LPGAT1, SCARNA16, CCDC102A, COX11, SUDS3, ALG9,
TGFB2, ARPC3, KBTBD3, USP43, CXorf66, SMIM11, CGB8, CDC42SE1, TACC3, DMC1, RRS1, HNRNPDL, FGFR4, MPZL2, ARMC10, FERMT2, CXCR1, HAR1B, HIP1R, SLC25A24, TFAM, EEA1, CMKLR1, APBB1, EZH1,
OGFRL1, RILP, SLC39A14, PLXDC1, CCER1, SNRPE, TUSC1, GET4, MRPS12, FLT3LG, SLC25A6, HDAC5, MUTYH, ELAC1, TSPYL1, MYO15B, TMT1B, KCTD19, ROM1, CRTC2, ZNF34, ZNF114, PI4KA, MIR4647, CHCT1,
PPP1R21, M1AP, FRYL, CDC27, LAMA3, SOHLH1, NXPE3, GFI1, PF4V1, COPS5, MTERF1, MANEAL, ADM5, KLF6, CENPS-CORT, HOXC6, SIRT4, SYS1, GCHFR, LOC100132356, EID2B, MIR1293, KHDRBS3, IMMP2L, SNORD104,
SLC39A8, WDR36, SLC10A2, EEF1D, LOC100506990, EOLA2, ISLR2, CDH1, CAPRIN1, FAM219A, SCARNA11, MIR718, ABHD15, LYPD6, CNNM3, HDLBP, FRMD4B, CATSPERQ, ARHGEF40, RNF207, BNC2, TMEM50A, ALDH3A1, ICA1, ATP5ME,
CXorf58, ELAVL2, MIR1306, BAK1, TMEM95, PLEKHJ1, FKBP1A, TMEM231, PIEZO1, KLHL29, THAP7, SOX15, IRAK1, HSD11B1L, GRHL1, ABITRAM, LTBP1, ABCA3, CATSPERD, EVA1C, SUMF2, SESN1, RBM26, ZNF805, PPP4C,
AP2A2, KRTAP5-5, SLC25A1, RPL41, IL6, NLGN1, YWHAG, FAXC, IER3, MANF, ATP2B4, FANCF, HSPE1-MOB4, ADAMTSL3, THEMIS2, EDAR, IL17D, RBMS3, ZNF438, MED14, VPS18, SNORA71E, GALNS, SEMA4C, GPR137C,
LOC100129361, CREBZF, ZBTB39, AGMAT, GKAP1, STXBP3, FBXO6, ELMOD1, LOC284648, NPBWR1, HES4, FBXL19-AS1, MIR4443, FZD9, SUZ12P1, GLG1, MIR1225, RAB33B, JPH1, DLL1, DENND4B, POLI, LYN, FBXL8, LANCL1,
SPTSSB, LRRK1, EHD2, UPK1B, SHROOM1, DYNC2H1, GNPDA2, PIGW, ARHGAP12, SYNGAP1, BRD8, MIR769, RAPGEF6, MYLK-AS1, GABPB2, GRM5, DHRSX, COCH, XKR9, RASSF5, HBP1, CACNB3, CHRAC1, INO80, BYSL,
TTBK2, TRRAP, DSEL, LYRM9, BAIAP2, BATF2, MAP3K14, ZNF354C, TNNT2, PAFAH2, MRPL16, SNORD36A, ZC3H12A, PDE8A, RPS6KL1, SOFU1, DOC2GP, CHST13, ZNF786, TUFT1, SPAG8, LCTL, ANKRD20A3P, ZNF385D, CRH,
UBQLN1, RHBDD2, NKD2, KLHL30, TNK1, ZNF589, ADCK1, RASGRP2, LCE1E, PRNP, SLC26A4, HSD17B10, ATXN1, NFIX, GFM2, MIR153-1, ACOT13, RBM43, TDRD5, RSPH3, TBC1D24, ALDH3B1, EMID1, HSPA2, MTDH,
TDRD3, TMEM238, DUSP7, WASF3, PSG8, RPL32P3, SMAD3, RUSC1-AS1, BMS1P1, FTSJ3, SNU13, MINDY3, EPOP, SYT7, TBPL1, PRDM5, LIAT1, SLC19A1, GOLT1A, UCN2, APOA1, RPL5, UNC93B1, OXSM, ESPL1,
GALNT12, ARF5, SLC27A3, MAIP1, DKK3, RNPEP, ARHGAP40, SLC25A48, NR2C1, TMEM191B, AMIGO2, DKK2, GNAL, LDLR, STK35, RMDN1, AKAP8L, EIF2B2, GALNT16, TINF2, DCST1, PLEKHH3, H3C2, ZNF703, INTS12,
USP14, LTBP4, LARS2, UNC13D, PTPRE, TAF13, TMOD3, COX8A, EID1, HSPE1, TMEM185B, TP53BP1, ZNF365, DECR1, HNF1A-AS1, STKLD1, PSMD9, MIR152, HYAL2, SCRIB, NOTCH2NLA, SFTPA2, PRMT3, KCNJ6, ARL2-SNX15,
MIR154, AARSD1, MIR4757, DCP1A, ZNF8, OLFML2A, SAMD4A, MYO1E, NDRG1, OXTR, BET1L, RAB14, FAM20C, HTR1A, KIAA1549L, SETDB2, KRT15, LOX, E2F2, MRPS28, USF2, ASAP3, RAC3, TENT5A, MBD2,
LINGO1, SPSB3, KLF7, PCNX1, MIPOL1, LIG3, MIR130A, SLIT2, MVD, KDM6B, KBTBD4, ZNF277, ZNF784, EIF1B, MIR99AHG, GEMIN4, KMT5C, TRAPPC11, MIR3188, FBXO2, ZBTB4, MRPL14, HIC1, CEP350, IREB2,
SDF2L1, WWP1, FOXC1, VIT, TENT5C, FIBCD1, RIMS2, ADCY2, H3C6, ITGA8, MARCHF3, CD164, MAP3K20, ACSS2, SLC9A5, PRKX, MARK2, FBXL16, TRIM52, RIN3, C7orf25, RALGAPB, TTI2, LRFN2, MYH7B,
DPH2, RHCG, TWIST2, DBIL5P, LAMA5, LOC286190, ARHGAP26, CDC34, GABRB1, MYOF, GALNT13, CRKL, SELENOM, ARID2, POLR2J, SAA1, ZNRF3, IRX3, CIAO3, GLI3, ABI1, NUDT16, ZNF687, MTERF2, DAPK3
